abnormal pulmonary valve cusp morphology
Mus musculus (genes given as human orthologs), Harmonizome dataset MPO Gene-Phenotype Associations

any structural anomaly of the three fibrous triangular components and associated flap of the pulmonary valve (Mammalian Phenotype Ontology, MP_0010602)

Link: http://www.informatics.jax.org/searches/Phat.cgi?id=MP:0010602
Set type: phenotype
Association: gene-phenotype associations from phenotyping studies of knockout mice
Measurement: association by various assays depending on phenotype

Genes (7):
HEY2, FOXC1, HOXA3, ADAM19, TGFB2, NFATC1, NTF3
